microRNA set: NONHSAG011409
Species: Homo sapiens
Database: miEAA, NPInter precursor

microRNAs (2):
- hsa-mir-107
- hsa-mir-6807
